Organism: Homo sapiens
Source: miEAA, miRTarBase mature

microRNAs (16):
hsa-miR-5586-3p hsa-miR-3678-3p hsa-miR-591 hsa-miR-424-5p hsa-miR-195-5p hsa-miR-31-3p hsa-miR-16-5p hsa-miR-6502-3p hsa-miR-2467-3p hsa-miR-15b-5p hsa-miR-15a-5p hsa-miR-340-5p hsa-miR-497-5p hsa-miR-6838-5p hsa-miR-4468 hsa-miR-4693-3p

microRNA set: CHMP4B
